# Sepsis-Associated Encephalopathy

Organism: Homo sapiens
Source: DisGeNET, all sources
Class: Disease or Syndrome

Score 0.1 to 0.3 (2):
STAT3, JAK2

Score below 0.1, mostly text-mined (55):
- CASP1 (caspase 1)
- ENO2 (enolase 2)
- S100B (S100 calcium binding protein B)
- HTRA2 (HtrA serine peptidase 2)
- GRK2 (G protein-coupled receptor kinase 2)
- AGER (advanced glycosylation end-product specific receptor)
- BDNF (brain derived neurotrophic factor)
- C5AR1 (complement C5a receptor 1)
- CASP3 (caspase 3)
- CRMP1 (collapsin response mediator protein 1)
- CSF3 (colony stimulating factor 3)
- ERBB4 (erb-b2 receptor tyrosine kinase 4)
- GFAP (glial fibrillary acidic protein)
- CCR10 (C-C motif chemokine receptor 10)
- NRG1 (neuregulin 1)
- HSP90AA1 (heat shock protein 90 alpha family class A member 1)
- IGF1 (insulin like growth factor 1)
- IL17A (interleukin 17A)
- CXCL10 (C-X-C motif chemokine ligand 10)
- NPPC (natriuretic peptide C)
- P2RX7 (purinergic receptor P2X 7)
- PPID (peptidylprolyl isomerase D)
- PVALB (parvalbumin)
- RAC1 (Rac family small GTPase 1)
- MOK (MOK protein kinase)
- TNF (tumor necrosis factor)
- UCHL1 (ubiquitin C-terminal hydrolase L1)
- UTRN (utrophin)
- FZD4 (frizzled class receptor 4)
- DENR (density regulated re-initiation and release factor)
- USP8 (ubiquitin specific peptidase 8)
- MFHAS1 (multifunctional ROCO family signaling regulator 1)
- DNM1L (dynamin 1L)
- PPIF (peptidylprolyl isomerase F)
- SIRT3 (sirtuin 3)
- LPAR3 (lysophosphatidic acid receptor 3)
- DAPK2 (death associated protein kinase 2)
- POLDIP2 (DNA polymerase delta interacting protein 2)
- NGB (neuroglobin)
- LGR6 (leucine rich repeat containing G protein-coupled receptor 6)
- SYVN1 (synoviolin 1)
- PTPN5 (protein tyrosine phosphatase non-receptor type 5)
- NLRP3 (NLR family pyrin domain containing 3)
- MRGPRX3 (MAS related GPR family member X3)
- MRGPRX4 (MAS related GPR family member X4)
- GPR151 (G protein-coupled receptor 151)
- GPR119 (G protein-coupled receptor 119)
- OXER1 (oxoeicosanoid receptor 1)
- GPRC6A (G protein-coupled receptor class C group 6 member A)
- MRGPRX1 (MAS related GPR family member X1)
- BTBD8 (BTB domain containing 8)
- IRGM (immunity related GTPase M)
- VN1R17P (vomeronasal 1 receptor 17 pseudogene)
- GPR166P (G protein-coupled receptor 166, pseudogene)
- MIR370 (microRNA 370)

UMLS: C0393642
